GO term: maintenance of protein location in cell
Species: Aspergillus nidulans FGSC A4
Database: Gene Ontology annotations
Description: Any process in which a protein is maintained in a specific location within, or in the membrane of, a cell, and is prevented from moving elsewhere.
Identifier: GO:0032507
Parent terms: is a maintenance of protein location; is a maintenance of location in cell
Child terms with annotated genes: maintenance of protein location in cell cortex (2); protein retention in Golgi apparatus (4); maintenance of protein localization in organelle (6)
Aspect: biological process
Evidence codes: IEA electronic annotation

Genes annotated directly (1):
- ANIA_04685 (putative RAS small monomeric GTPase (Rsr1)): involved in, IEA

Further genes annotated to more specific terms (12):
apsA ANIA_03061 ANIA_08194 ANIA_05829 ANIA_04528 ANIA_03642 ANIA_05788 yos9 ANIA_06898 ANIA_01154 ANIA_05915 ANIA_11226
